Organism: Schizosaccharomyces pombe
Source: PomBase single-locus phenotype annotations

Genes whose perturbation gives this phenotype (4):
- hsp3102 (glyoxylase III Hsp3102): hsp3102delta (deletion, reporter gene assay) PMID:26624998
- hsp3104 (ThiJ domain protein, glyoxylase III): hsp3104delta (deletion, reporter gene assay) PMID:26624998
- hsp3105 (ThiJ domain protein, glyoxylase III): hsp3105delta (deletion, reporter gene assay) PMID:26624998
- sdj1 (glyoxylase III Sdj1): sdj1delta (deletion, reporter gene assay) PMID:26624998

Phenotype: delayed onset of macroautophagy
A cellular process phenotype in which macroautophagy begins later than normal.
Identifier: FYPO:0000383
Synonyms: delayed macroautophagy
Parent terms: is a abnormal macroautophagy
